Organism: Mus musculus
Source: miEAA, miRPathDB GO Cellular component mature

microRNAs (6):
mmu-miR-1954, mmu-miR-323-3p, mmu-miR-33-5p, mmu-miR-488-3p, mmu-miR-669b-5p, mmu-miR-669g

microRNA set: voltage-gated potassium channel complex
